Organism: Homo sapiens
Source: Harmonizome dataset GeneRIF Biological Term Annotations
Set type: biological term
Association: gene-biological term associations from literature-supported statements describing functions of genes
Measurement: association by literature curation

Genes (67):
- ADRB2 (adrenoceptor beta 2)
- CDH6 (cadherin 6)
- CDY2A (chromodomain Y-linked 2A)
- CIITA (class II major histocompatibility complex transactivator)
- CXCL12 (C-X-C motif chemokine ligand 12)
- DIO1 (iodothyronine deiodinase 1)
- DIO2 (iodothyronine deiodinase 2)
- DMD (dystrophin)
- DNMT3A (DNA methyltransferase 3 alpha)
- DRD2 (dopamine receptor D2)
- DRD4 (dopamine receptor D4)
- FABP1 (fatty acid binding protein 1)
- FGA (fibrinogen alpha chain)
- FHIT (fragile histidine triad diadenosine triphosphatase)
- FHL1 (four and a half LIM domains 1)
- FOLH1 (folate hydrolase 1)
- FOSB (FosB proto-oncogene, AP-1 transcription factor subunit)
- GABRA1 (gamma-aminobutyric acid type A receptor subunit alpha1)
- GATA2 (GATA binding protein 2)
- HIF1A (hypoxia inducible factor 1 subunit alpha)
- HNF1B (HNF1 homeobox B)
- HSFY1 (heat shock transcription factor Y-linked 1)
- IFNG (interferon gamma)
- IL1RAPL1 (interleukin 1 receptor accessory protein like 1)
- IL7R (interleukin 7 receptor)
- IRF8 (interferon regulatory factor 8)
- ITGB4 (integrin subunit beta 4)
- KALRN (kalirin RhoGEF kinase)
- KDSR (3-ketodihydrosphingosine reductase)
- MIR100 (microRNA 100)
- MIR128-1 (microRNA 128-1)
- MIR139 (microRNA 139)
- MIR141 (microRNA 141)
- MIR144 (microRNA 144)
- MIR145 (microRNA 145)
- MIR155 (microRNA 155)
- MIR17 (microRNA 17)
- MIR182 (microRNA 182)
- MIR192 (microRNA 192)
- MIR199B (microRNA 199b)
- MIR20A (microRNA 20a)
- MIR21 (microRNA 21)
- MIR215 (microRNA 215)
- MIR29A (microRNA 29a)
- MIR455 (microRNA 455)
- MIR517A (microRNA 517a)
- MIR517B (microRNA 517b)
- MIR518B (microRNA 518b)
- MIRLET7A1 (microRNA let-7a-1)
- MMP9 (matrix metallopeptidase 9)
- NDUFS6 (NADH:ubiquinone oxidoreductase subunit S6)
- NHERF1 (NHERF family PDZ scaffold protein 1)
- OPTN (optineurin)
- PLK1 (polo like kinase 1)
- POPDC1 (popeye domain cAMP effector 1)
- RGS16 (regulator of G protein signaling 16)
- S100A6 (S100 calcium binding protein A6)
- SPINT2 (serine peptidase inhibitor, Kunitz type 2)
- STARD13 (StAR related lipid transfer domain containing 13)
- TBL1XR1 (TBL1X/Y related 1)
- THBS1 (thrombospondin 1)
- TNFRSF10B (TNF receptor superfamily member 10b)
- TP53 (tumor protein p53)
- TRIM22 (tripartite motif containing 22)
- TXNIP (thioredoxin interacting protein)
- VAC14 (VAC14 component of PIKFYVE complex)
- WEE1 (WEE1 G2 checkpoint kinase)

Gene set: underexpressed
